LNZTA3WT4
Homo sapiens, Enrichr library DepMap WG CRISPR Screens Sanger CellLines 2019

Set type: genes whose CRISPR knockout reduces the fitness of a cancer cell line
Resource: https://depmap.org/

Genes (524):
ABHD17A ACAD8 ACIN1 ACO2 ACTB ACTR1A ADAT3 ADH5 AGAP2 AGAP6 AIFM1 AIRIM ALG10B ALG13 AMBRA1 AMD1 AMY1B APEX2 APIP ARFRP1 ARHGAP6 ARHGEF38 ARID2 ARL11 ASH2L
ASIC1 ATP5F1C ATP5PO B4GALNT1 BAK1 BAZ1B BCL9 BDP1 BLM BMP8A BMP8B BMPR1A BOD1L1 BORA BPTF BTAF1 BTF3 C19orf53 C2CD4D C3orf38 C6orf89 CAB39 CAD CALM2 CAMLG
CAND1 CAP1 CCAR1 CCDC12 CCDC174 CCDC86 CCP110 CD86 CDAN1 CDC25B CDIN1 CDIPT CDK4 CDK5RAP3 CDS2 CELSR2 CEND1 CENPH CENPT CEP192 CEP44 CEP55 CFAP20 CHORDC1 CKS2
CLEC18C CMC1 CMTR1 CNOT1 COG1 COG3 COG4 COG6 COG8 COIL COX11 COX20 COX6B1 CPSF4 CRIPT CRLS1 CSPG4 CSTF1 CTAG1B CTDNEP1 CTPS1 CTU1 CTU2 CUL2 CWC25
CWF19L1 DCTN4 DDX11 DDX50 DDX51 DDX55 DEFB114 DEFB129 DERL1 DHX33 DHX35 DIAPH3 DIS3 DNAAF10 DNAJC11 DNAJC19 DNAJC9 DNLZ DNMT1 DOHH DPAGT1 DPY30 DRD5 E2F3 E4F1
EAF1 EAPP EBPL EEF1G EEFSEC EFHD2 EIF1AY EIF2B1 EIF3L EIF4B EIF4G1 ELOF1 ELP2 ELP5 EOLA2 EP400 EXTL2 EXTL3 FAM91A1 FBP2 FCER1A FCGR1A FDPS FDXR FECH
FEN1 FERMT2 FGF3 FGF4 FGFR1 FIBIN FMC1-LUC7L2 FNBP4 FNTB FOSL1 FOXK1 FTSJ3 FXN GABPB1 GAPDH GART GATB GEMIN2 GET1 GET3 GET4 GFER GLE1 GLRX3 GNB1L
GOLT1B GPHRA GPHRB GPI GPR61 GPX4 GTF2H2 GTF2H4 GTF3C3 GTF3C4 GTF3C5 H2AB1 H2AB2 H2AC20 H2BC17 H2BC21 H2BC5 H3C12 H3C8 H4C11 HAPLN2 HAPSTR1 HMGCLL1 HNRNPD HNRNPM
HOXA9 HS6ST1 HSCB HSPD1 HTATIP2 HUWE1 ICE2 IDI1 IGHMBP2 INTS10 INTS12 INTS13 INTS14 INTS15 INTS5 IPO7 ISCA1 ISCA2 JUN KCNJ12 KCNJ9 KCTD10 KDM8 KDSR KIF14
KIF2A KNTC1 KRT86 KRTAP19-6 KRTAP4-8 KTI12 LARP4 LARS2 LCE5A LEMD2 LMNA LMNB1 LSM10 LTBP3 LUC7L2 LYSMD1 MAP2K4 MAP4K2 MARS2 MBNL1 MCL1 MCTS1 MED26 MED29 METAP1
METTL5 MIS18A MLX MMS19 MNAT1 MOB4 MOCS3 MPRIP MRPL10 MRPL11 MRPL17 MRPL19 MRPL21 MRPL27 MRPL28 MRPL35 MRPL37 MRPL38 MRPL41 MRPL43 MRPL44 MRPL45 MRPL46 MRPL47 MRPL49
MRPL50 MRPL51 MRPL57 MRPS18A MRPS25 MRPS28 MRPS31 MRPS33 MRPS34 MRPS35 MSTO1 MT2A MTAP MTERF3 MTFMT MTIF2 MYH9 NACA NADK NAE1 NBAS NBL1 NCKAP5L NCOR1 NDC1
NDOR1 NDRG3 NDUFAB1 NDUFB1 NDUFB10 NFATC2IP NFE2L3 NFYA NFYB NHLRC2 NKAPD1 NOC3L NOC4L NOL11 NOLC1 NOP2 NRDC NSMCE1 NSMCE2 NSMCE3 NSMCE4A NUMA1 NUP35 NUP58 NUTM2F
OCIAD1 OIP5 OSBP OSTF1 OXSM P4HA1 PAX1 PCM1 PDCD5 PDE6H PDZD9 PERP PFN1 PGK1 PGS1 PIGY PIP5K1A PITRM1 PNISR POC1A POLR1D POLR1E POLR1G POLR2M POTEG
POU2F1 PPAN-P2RY11 PPIB PPIE PPIL1 PPP1R14B PPP2CA PPP2R2A PRAMEF22 PRCC PRDX1 PRKRA PRP4K PRPF39 PSMC5 PSMG2 PSTK PTDSS1 PTMA PTPA PTPMT1 PYURF QRSL1 RAB1A RAB6A
RASGRP2 RBSN RFC1 RIC1 RIF1 RNASEK RNF103-CHMP3 RNF4 RNF40 ROMO1 RPL36AL RPN1 RPN2 RPP25L RPS19BP1 RPUSD4 RRP36 RTCB RTEL1 RTRAF RTTN SASS6 SCAP SCG5 SCGB1C1
SEC61B SEPSECS SFSWAP SFTA2 SHQ1 SKA3 SLC25A38 SLC26A10P SLC4A7 SLF1 SMG7 SNRPA SNRPC SNX14 SOD2 SPANXA2 SPANXN4 SPRR1A SPRR1B SPRR2D SRF SRP14 SRPRB SRSF6 STARD7
SUCLA2 SUMO2 SUPT4H1 SURF4 SURF6 SVBP SYT15 SYVN1 TACC3 TADA2A TAF1D TAF2 TAMM41 TAX1BP3 TBCE TBL1XR1 TCEAL7 TEAD1 TEFM TELO2 TEX46 TFAM TFB2M TFDP1 THAP12
THEM5 THG1L TIMM22 TIMM23 TIMM29 TIPARP TKT TM9SF3 TMEM258 TMX2 TPI1 TPRKB TRAIP TRAPPC13 TRIM37 TRNAU1AP TRPM7 TSC22D2 TSEN2 TSEN34 TSEN54 TTC4 TTF1 TUBG2 TUFM
TXNDC17 TXNRD1 TYMS UBA3 UBA5 UBA6 UBE2A UBE2S UFC1 UFL1 UFSP2 UNC50 UQCR10 UQCR11 UQCRH UROD USP36 USP7 USP8 USP9X VCX2 VHL VMA12 VOPP1 VPS54
VPS72 VRK1 WAPL WBP1 WDR46 WDR55 WDR7 WDR73 WDR74 WNK1 WRN XRN1 XYLT2 YARS2 YIPF5 YY1 ZBTB39 ZC3H13 ZC3H18 ZCRB1 ZNF236 ZNF593 ZNHIT6 ZZZ3
